Organism: Mus musculus
Source: miEAA, miRPathDB GO Biological process mature

microRNAs (2):
mmu-miR-2861, mmu-miR-142a-5p

microRNA set: striated muscle cell development
